Organism: Homo sapiens
Source: ChEA3 tissue library, urinary
Content: genes co-expressed with the factor in samples of this tissue

Co-expressed genes (300):
LMX1A, NEUROD6, RP13-77O11.8, SSX15P, FRG2FP, GRP, C1QL2, OR4E2, AC073135.3, RP13-16H11.9, SPPL2C, KRT40, RP11-552J9.11, PRAC1, RP11-552J9.9, KCNK18, GSC, SLC18A3, NKX2-2, PCDH8, LOXHD1, ADGRA1, OR4E1, AMER2, VAX1,
PAX7, TMEM114, UGT3A2, ADARB2, ADRA1D, SPHKAP, SHISA7, STMN4, FRG2C, SOX1, CYP26B1, CTC-327F10.1, TPTE2, NEU4, FFAR3, TRMT9B, TMEM215, KRTAP4-11, EGR4, DKK2, SSX19P, MLC1, SERTM1, GSTM3P1, DRD2,
GOT1L1, ACTN2, SSX6P, RP13-34L8.7, STEAP1, RP11-728L1.1, JAKMIP2, ARPP21, PGLYRP2, KRTAP10-6, RP11-552J9.12, AIFM1P1, ANKRD18DP, CHAT, SHANK1, KRTAP10-13P, KRTAP21-1, BRINP2, CTB-16J4.1, DLG2, SCN1A, BDP1, ISM2, RP11-38O23.7, NR0B1,
LINGO1, SYN1, RP11-344N17.12, REEP1, GABRD, RP11-552J9.1, KDSR, KRTAP10-8, NKX6-1, RP11-159H10.1, KB-288A10.19, NSUN6, KMO, MARK2P11, MYOM2, AKAP7, PCDHB3, PRKCB, XG, GPR42, SLCO5A1, GPR142, SSX8P, CTD-2197M16.1, RP11-369K16.1,
RP11-552E4.3, PCDHB16, PCDHA3, IGHV3-71, HAP1, KSR1, RP11-185O21.1, LIPI, GAL3ST2, TSPY20P, TRAV1-2, OR7E156P, VN1R96P, TRAPPC2P7, XAGE1B, ADGRG2, NPW, ALX4, ARC, TAFA5, RP11-157B13.13, RP11-157B13.3, CCDC171, CHN2, XAGE1A,
SCG2, STEAP2, PCDHA2, TCERG1L, SYT4, RPL7AP64, SSX9P, PCSK2, SEPTIN5, ENPP1, LONRF1, SSX3, NPY, KRTAP4-12, GRM2, ABRAXAS1, AP4B1, PNMA3, RP11-69M1.1, RP11-361A23.1, CLVS2, GDAP1, SHTN1, CDH23, ADRB3,
MCF2, KRTAP10-7, WDR70, CRHR1, SSX11P, TSPAN8, IGLV2-5, LMO2, RP11-344N17.15, AGAP12P, RTP5, TSHZ3, TOX2, CSPG5, NRN1, KRTAP12-4, NDST4, IGSF21, PUDPP2, DOC2GP, MAPT, PCDH17, GFRA2, KRTAP10-10, BTBD17,
IGLON5, OLFM2, CLEC11A, TENT5A, STEAP3, SLITRK1, AC073135.2, DPF3, CACNA1B, RCN3, CALCB, MUPP, SLC24A3, TSPEAR, TRAV6, ARHGEF6, SLC35F3, RPS3AP35, GP1BB, SEZ6L, SLC16A11, ITM2A, FRMPD2B, CDRT15P5, ZNF276,
KRTAP10-5, TBC1D15, CARMIL3, U82670.9, RP11-13A1.2, DAB1, FAM238B, CGREF1, RIPOR3, LRRC4C, NPAS4, KRTAP12-2, ANKRD26P3, JPH1, WSB1, NCKAP1L, SEC31B, STRCP1, RP11-949J7.8, PCDHB4, TMPRSS9, MTND2P20, SSX2B, PCDHA8, APBB3,
VDAC1P9, LMLN, USP9YP2, GYG2, KRTAP4-8, PCDHGB2, STARD13, ASGR1, RCOR1, CCER2, USP32P1, PAX1, GLG1, KRTAP10-11, PCDHGA12, CCK, CRISPLD1, GRM8, FOXI3, KCNAB3, OR7E104P, GRIK3, BCL11B, ADAMTS10, ECE2,
C22orf15, CTC-523E23.10, EVX2, TPTE2P1, RNF212, SNX3P1X, CLEC4F, HELQ, MMP17, KRTAP10-12, KRTAP4-7, KRTAP10-3, NPY1R, ZNF177, OR2L5, ADRB1, RP11-5A19.5, FNBP1, TLE2, PHAX, DUX4L46, SFTPA3P, ASIC2, OSGEP, TRAV3,
CH17-64J14.4, POU3F2, CACNG8, CPB2, POU6F1, UNC5A, OR10G1P, ZC3H13, TMEM59L, CARNS1, CSAD, PDE1B, ARHGAP17, HMCN1, DLG4, TSPYL2, PLPP6, RP11-82O2.2, FCGRT, DCX, RP11-342F17.1, ARTN, SIAH3, MACROH2A2, HOXC11

Transcription factor: ARX (aristaless related homeobox)
